# 4-Nitrophenol (HMDB01232)

Organism: Homo sapiens
Source: Enrichr library HMDB Metabolites
Set type: enzymes and proteins linked to a metabolite
Resource: http://www.hmdb.ca/downloads

Genes (11):
- ACP1 (acid phosphatase 1)
- ACP3 (acid phosphatase 3)
- ACP4 (acid phosphatase 4)
- ACP5 (acid phosphatase 5, tartrate resistant)
- ACP6 (acid phosphatase 6, lysophosphatidic)
- ALPG (alkaline phosphatase, germ cell)
- ALPI (alkaline phosphatase, intestinal)
- ALPL (alkaline phosphatase, biomineralization associated)
- ALPP (alkaline phosphatase, placental)
- PON2 (paraoxonase 2)
- PON3 (paraoxonase 3)
